Organism: Homo sapiens
Source: miEAA, GO Annotations indirect mature

microRNAs (896):
hsa-miR-1305, hsa-miR-4717-3p, hsa-miR-6764-3p, hsa-miR-3149, hsa-miR-498-5p, hsa-miR-3183, hsa-miR-4270, hsa-miR-548ak, hsa-miR-4769-3p, hsa-miR-548e-5p, hsa-miR-3613-3p, hsa-miR-23c, hsa-miR-302b-5p, hsa-miR-4796-3p, hsa-miR-1287-5p, hsa-miR-548am-5p, hsa-miR-302c-3p, hsa-miR-153-5p, hsa-miR-22-3p, hsa-miR-4494, hsa-miR-7158-3p, hsa-miR-4703-5p, hsa-miR-4698, hsa-miR-1236-5p, hsa-miR-4723-5p,
hsa-miR-4700-3p, hsa-miR-548h-5p, hsa-miR-4260, hsa-miR-3196, hsa-miR-5189-5p, hsa-miR-3689c, hsa-miR-4726-3p, hsa-miR-6089, hsa-miR-98-5p, hsa-miR-495-3p, hsa-miR-935, hsa-miR-548o-5p, hsa-miR-199a-3p, hsa-miR-548w, hsa-miR-7853-5p, hsa-miR-340-5p, hsa-miR-6783-3p, hsa-miR-128-3p, hsa-miR-5683, hsa-miR-6514-3p, hsa-miR-6793-3p, hsa-miR-6790-3p, hsa-miR-3123, hsa-miR-590-3p, hsa-miR-6832-3p,
hsa-miR-6798-5p, hsa-miR-6828-3p, hsa-miR-3187-3p, hsa-miR-26a-1-3p, hsa-miR-4715-3p, hsa-miR-4756-3p, hsa-miR-302d-5p, hsa-miR-373-5p, hsa-miR-10a-5p, hsa-miR-6817-3p, hsa-miR-378i, hsa-miR-378d, hsa-miR-654-3p, hsa-miR-1229-3p, hsa-miR-612, hsa-miR-6730-3p, hsa-miR-204-5p, hsa-miR-326, hsa-miR-6129, hsa-miR-7702, hsa-miR-499a-5p, hsa-miR-99a-5p, hsa-miR-6802-5p, hsa-miR-616-5p, hsa-miR-3185,
hsa-miR-6081, hsa-miR-4722-5p, hsa-miR-6799-5p, hsa-miR-6836-3p, hsa-miR-3910, hsa-miR-4693-3p, hsa-miR-548ac, hsa-miR-3170, hsa-miR-7852-3p, hsa-miR-940, hsa-miR-324-3p, hsa-miR-4709-5p, hsa-miR-3606-5p, hsa-miR-4739, hsa-miR-4755-3p, hsa-miR-4665-5p, hsa-miR-617, hsa-miR-3152-5p, hsa-miR-497-5p, hsa-miR-301b-3p, hsa-miR-6866-3p, hsa-miR-4308, hsa-miR-4649-3p, hsa-miR-365a-3p, hsa-miR-5581-5p,
hsa-miR-6134, hsa-miR-520g-3p, hsa-miR-4747-5p, hsa-miR-655-3p, hsa-miR-5004-3p, hsa-miR-181b-5p, hsa-miR-1277-5p, hsa-miR-569, hsa-miR-548az-3p, hsa-miR-6812-3p, hsa-miR-6817-5p, hsa-miR-6752-3p, hsa-miR-423-3p, hsa-miR-6133, hsa-miR-506-3p, hsa-miR-3684, hsa-miR-671-5p, hsa-miR-6797-5p, hsa-miR-135a-3p, hsa-miR-1245b-5p, hsa-miR-3159, hsa-miR-5011-5p, hsa-miR-1251-3p, hsa-miR-146a-5p, hsa-miR-4311,
hsa-miR-513a-3p, hsa-miR-29a-3p, hsa-miR-6788-5p, hsa-miR-5579-5p, hsa-miR-371a-5p, hsa-miR-4745-3p, hsa-miR-548f-3p, hsa-miR-374b-5p, hsa-miR-6821-3p, hsa-miR-324-5p, hsa-miR-196a-5p, hsa-miR-4795-3p, hsa-miR-505-3p, hsa-miR-148a-3p, hsa-miR-148b-3p, hsa-miR-4492, hsa-miR-762, hsa-miR-6846-5p, hsa-miR-548h-3p, hsa-miR-548g-5p, hsa-miR-214-5p, hsa-miR-6887-5p, hsa-miR-6878-3p, hsa-miR-4422, hsa-miR-302d-3p,
hsa-miR-2909, hsa-miR-548aa, hsa-miR-3927-3p, hsa-miR-4782-3p, hsa-miR-4516, hsa-miR-6805-5p, hsa-miR-100-3p, hsa-miR-6791-3p, hsa-miR-6780a-3p, hsa-miR-889-3p, hsa-miR-1253, hsa-miR-6803-5p, hsa-miR-4753-3p, hsa-miR-6847-3p, hsa-miR-376c-3p, hsa-miR-3674, hsa-miR-6766-3p, hsa-miR-6879-5p, hsa-miR-1244, hsa-miR-151a-3p, hsa-miR-4447, hsa-miR-4778-5p, hsa-miR-1324, hsa-miR-548j-5p, hsa-miR-6511a-5p,
hsa-miR-4672, hsa-miR-4728-5p, hsa-miR-6853-3p, hsa-miR-4790-3p, hsa-miR-7110-3p, hsa-miR-3157-5p, hsa-miR-7109-5p, hsa-miR-1231, hsa-miR-6848-5p, hsa-miR-5588-5p, hsa-miR-1227-5p, hsa-miR-627-3p, hsa-miR-548x-3p, hsa-miR-3612, hsa-miR-4638-3p, hsa-miR-656-3p, hsa-miR-3686, hsa-miR-1273h-5p, hsa-miR-1207-5p, hsa-miR-4481, hsa-miR-10b-5p, hsa-miR-548ar-3p, hsa-miR-376a-5p, hsa-miR-5194, hsa-miR-296-3p,
hsa-miR-3141, hsa-miR-6513-3p, hsa-miR-1252-5p, hsa-miR-1268b, hsa-miR-6795-5p, hsa-miR-5698, hsa-miR-372-5p, hsa-miR-27a-5p, hsa-miR-7112-5p, hsa-miR-6731-5p, hsa-miR-3187-5p, hsa-miR-6747-5p, hsa-miR-7-5p, hsa-miR-451b, hsa-miR-4441, hsa-miR-4694-3p, hsa-miR-625-5p, hsa-miR-377-5p, hsa-miR-6824-5p, hsa-miR-8060, hsa-miR-4290, hsa-miR-1233-5p, hsa-miR-4468, hsa-miR-4757-3p, hsa-miR-8063,
hsa-miR-548au-5p, hsa-miR-1278, hsa-miR-6734-5p, hsa-miR-6785-5p, hsa-miR-6778-5p, hsa-miR-2681-5p, hsa-miR-3177-5p, hsa-miR-150-5p, hsa-miR-1538, hsa-miR-494-3p, hsa-miR-3174, hsa-miR-545-3p, hsa-miR-6811-3p, hsa-miR-218-5p, hsa-miR-3152-3p, hsa-miR-548am-3p, hsa-miR-6888-5p, hsa-miR-548ar-5p, hsa-miR-548ab, hsa-miR-6838-5p, hsa-miR-4276, hsa-miR-3977, hsa-miR-548a-3p, hsa-miR-329-3p, hsa-miR-6877-5p,
hsa-miR-3606-3p, hsa-miR-504-5p, hsa-miR-875-3p, hsa-miR-95-5p, hsa-miR-139-5p, hsa-miR-206, hsa-miR-6742-3p, hsa-miR-219a-5p, hsa-miR-103a-2-5p, hsa-miR-3652, hsa-miR-374b-3p, hsa-miR-7847-3p, hsa-miR-212-3p, hsa-miR-138-5p, hsa-miR-6883-5p, hsa-miR-6766-5p, hsa-miR-649, hsa-miR-548e-3p, hsa-miR-744-5p, hsa-miR-548aj-5p, hsa-miR-4782-5p, hsa-miR-6804-5p, hsa-miR-375-3p, hsa-miR-4680-5p, hsa-miR-4678,
hsa-miR-3609, hsa-miR-378c, hsa-miR-542-3p, hsa-miR-624-3p, hsa-miR-656-5p, hsa-miR-1298-5p, hsa-miR-4272, hsa-miR-483-5p, hsa-miR-550b-3p, hsa-miR-1301-3p, hsa-miR-652-3p, hsa-miR-3074-5p, hsa-miR-6856-3p, hsa-miR-15a-5p, hsa-miR-548c-3p, hsa-miR-96-5p, hsa-miR-6837-5p, hsa-miR-559, hsa-miR-5706, hsa-miR-4760-5p, hsa-miR-137-3p, hsa-miR-6824-3p, hsa-miR-373-3p, hsa-miR-9500, hsa-miR-6842-5p,
hsa-miR-6855-5p, hsa-miR-512-5p, hsa-miR-551b-5p, hsa-miR-548g-3p, hsa-miR-1275, hsa-miR-409-3p, hsa-miR-4689, hsa-miR-517-5p, hsa-miR-548an, hsa-miR-6754-5p, hsa-miR-7977, hsa-miR-6503-3p, hsa-miR-4650-3p, hsa-miR-4727-5p, hsa-miR-3605-3p, hsa-miR-378b, hsa-miR-6789-5p, hsa-miR-3140-3p, hsa-miR-17-3p, hsa-miR-337-3p, hsa-miR-4268, hsa-miR-6885-5p, hsa-miR-192-3p, hsa-miR-4317, hsa-miR-495-5p,
hsa-miR-548j-3p, hsa-miR-651-3p, hsa-miR-6787-5p, hsa-miR-6509-5p, hsa-miR-3973, hsa-miR-513a-5p, hsa-miR-548av-5p, hsa-miR-129-5p, hsa-miR-302f, hsa-miR-185-3p, hsa-miR-3155a, hsa-miR-548aj-3p, hsa-miR-496, hsa-miR-8070, hsa-miR-4684-5p, hsa-miR-3658, hsa-miR-4282, hsa-miR-589-5p, hsa-miR-193b-3p, hsa-miR-769-5p, hsa-miR-6809-3p, hsa-miR-6756-3p, hsa-miR-130a-5p, hsa-miR-328-5p, hsa-miR-301a-3p,
hsa-miR-183-5p, hsa-miR-548ap-3p, hsa-miR-609, hsa-miR-6814-5p, hsa-miR-6499-3p, hsa-miR-6828-5p, hsa-miR-6878-5p, hsa-miR-331-5p, hsa-miR-4439, hsa-miR-576-3p, hsa-miR-4704-5p, hsa-miR-6868-3p, hsa-miR-660-3p, hsa-miR-548x-5p, hsa-miR-640, hsa-miR-370-5p, hsa-miR-15b-5p, hsa-miR-6842-3p, hsa-miR-3662, hsa-miR-92b-3p, hsa-miR-4257, hsa-miR-6077, hsa-miR-374a-5p, hsa-miR-4434, hsa-miR-3920,
hsa-miR-561-3p, hsa-miR-6726-5p, hsa-miR-30a-5p, hsa-miR-424-5p, hsa-miR-16-5p, hsa-miR-130a-3p, hsa-miR-6829-3p, hsa-miR-6504-3p, hsa-miR-6802-3p, hsa-miR-6809-5p, hsa-miR-513c-3p, hsa-miR-651-5p, hsa-miR-92b-5p, hsa-miR-1908-5p, hsa-let-7e-5p, hsa-miR-3615, hsa-miR-345-3p, hsa-miR-3618, hsa-miR-30c-5p, hsa-miR-153-3p, hsa-miR-1827, hsa-miR-4278, hsa-miR-4435, hsa-miR-4651, hsa-miR-93-5p,
hsa-miR-34a-5p, hsa-miR-3620-3p, hsa-miR-208a-3p, hsa-miR-4328, hsa-miR-1286, hsa-miR-6793-5p, hsa-miR-7162-5p, hsa-miR-8054, hsa-miR-466, hsa-miR-410-3p, hsa-miR-32-5p, hsa-miR-3529-3p, hsa-miR-4524a-5p, hsa-miR-6779-5p, hsa-miR-140-5p, hsa-miR-6857-3p, hsa-miR-5193, hsa-miR-433-3p, hsa-miR-212-5p, hsa-miR-125a-5p, hsa-miR-4274, hsa-miR-6820-5p, hsa-miR-6764-5p, hsa-miR-196b-5p, hsa-miR-3191-5p,
hsa-miR-548as-5p, hsa-miR-548bb-3p, hsa-miR-4722-3p, hsa-miR-4733-3p, hsa-miR-4789-3p, hsa-miR-6879-3p, hsa-miR-6852-5p, hsa-miR-219b-3p, hsa-miR-99b-3p, hsa-miR-3614-3p, hsa-miR-7845-5p, hsa-miR-330-3p, hsa-miR-30b-5p, hsa-miR-1251-5p, hsa-miR-33a-3p, hsa-miR-105-5p, hsa-miR-3160-3p, hsa-miR-5580-3p, hsa-miR-421, hsa-miR-3941, hsa-miR-6750-3p, hsa-miR-3689a-3p, hsa-miR-4480, hsa-miR-19a-3p, hsa-miR-4795-5p,
hsa-miR-513b-5p, hsa-miR-548ad-5p, hsa-miR-378f, hsa-miR-1321, hsa-miR-548ae-3p, hsa-miR-4799-3p, hsa-miR-1468-3p, hsa-miR-518c-5p, hsa-miR-4430, hsa-miR-6881-3p, hsa-miR-20a-3p, hsa-miR-548bb-5p, hsa-miR-548i, hsa-let-7a-5p, hsa-miR-6851-5p, hsa-miR-548c-5p, hsa-miR-101-3p, hsa-miR-216a-3p, hsa-miR-7160-3p, hsa-miR-24-3p, hsa-miR-5700, hsa-miR-571, hsa-miR-181c-5p, hsa-miR-6855-3p, hsa-miR-379-3p,
hsa-miR-4679, hsa-miR-4288, hsa-miR-328-3p, hsa-miR-2115-5p, hsa-miR-217-5p, hsa-miR-1914-3p, hsa-miR-920, hsa-miR-6073, hsa-miR-4528, hsa-miR-4632-5p, hsa-miR-6760-5p, hsa-miR-3191-3p, hsa-miR-19b-3p, hsa-miR-6126, hsa-miR-148b-5p, hsa-miR-4463, hsa-miR-448, hsa-miR-4255, hsa-miR-30d-3p, hsa-miR-3142, hsa-miR-5591-5p, hsa-miR-4496, hsa-miR-6507-5p, hsa-miR-330-5p, hsa-miR-4721,
hsa-miR-378g, hsa-miR-548ae-5p, hsa-miR-6512-5p, hsa-miR-7113-5p, hsa-miR-6744-3p, hsa-miR-6757-3p, hsa-miR-6835-5p, hsa-miR-7111-5p, hsa-miR-513c-5p, hsa-miR-31-3p, hsa-miR-4286, hsa-miR-4645-3p, hsa-miR-6124, hsa-miR-1180-3p, hsa-miR-548ah-3p, hsa-miR-23b-3p, hsa-miR-1912-3p, hsa-miR-4443, hsa-miR-1197, hsa-miR-6782-5p, hsa-miR-8064, hsa-miR-548y, hsa-miR-8062, hsa-miR-4708-3p, hsa-miR-6874-3p,
hsa-miR-144-3p, hsa-miR-1226-5p, hsa-miR-335-5p, hsa-miR-514b-5p, hsa-miR-195-5p, hsa-miR-4720-5p, hsa-miR-548d-5p, hsa-miR-1915-3p, hsa-miR-30b-3p, hsa-miR-8085, hsa-miR-30e-3p, hsa-miR-99a-3p, hsa-miR-548aq-3p, hsa-miR-185-5p, hsa-miR-4720-3p, hsa-miR-1264, hsa-miR-4723-3p, hsa-miR-5186, hsa-miR-4668-3p, hsa-miR-5010-3p, hsa-miR-650, hsa-miR-152-3p, hsa-miR-423-5p, hsa-miR-4462, hsa-miR-6752-5p,
hsa-miR-208b-3p, hsa-miR-6769b-3p, hsa-miR-548aq-5p, hsa-miR-4773, hsa-miR-3666, hsa-miR-143-3p, hsa-miR-450b-5p, hsa-miR-4756-5p, hsa-miR-548n, hsa-miR-126-3p, hsa-miR-4498, hsa-miR-944, hsa-miR-6840-3p, hsa-miR-4306, hsa-miR-6090, hsa-miR-5692b, hsa-miR-921, hsa-miR-146b-5p, hsa-miR-548s, hsa-miR-5190, hsa-miR-5697, hsa-miR-29a-5p, hsa-miR-3148, hsa-miR-4781-3p, hsa-miR-5681a,
hsa-miR-302b-3p, hsa-miR-3616-3p, hsa-miR-192-5p, hsa-miR-4765, hsa-miR-4524b-3p, hsa-miR-4781-5p, hsa-miR-133b, hsa-miR-194-5p, hsa-miR-548at-5p, hsa-miR-3942-5p, hsa-miR-4504, hsa-miR-632, hsa-miR-1237-5p, hsa-miR-6890-5p, hsa-miR-6734-3p, hsa-miR-4445-5p, hsa-miR-8059, hsa-miR-3192-5p, hsa-miR-3646, hsa-miR-6820-3p, hsa-miR-106b-5p, hsa-miR-149-3p, hsa-miR-6860, hsa-miR-9-5p, hsa-miR-4510,
hsa-miR-4775, hsa-miR-128-2-5p, hsa-miR-6827-5p, hsa-miR-6835-3p, hsa-miR-451a, hsa-miR-3176, hsa-miR-4486, hsa-miR-30c-2-3p, hsa-miR-548av-3p, hsa-miR-3182, hsa-miR-3922-3p, hsa-miR-1245b-3p, hsa-miR-3166, hsa-miR-1245a, hsa-miR-124-5p, hsa-miR-128-1-5p, hsa-miR-6780a-5p, hsa-miR-4513, hsa-miR-3689d, hsa-miR-26b-5p, hsa-miR-3675-5p, hsa-miR-4762-3p, hsa-miR-6083, hsa-miR-760, hsa-miR-4764-3p,
hsa-miR-203a-3p, hsa-miR-4696, hsa-miR-4505, hsa-let-7b-5p, hsa-miR-202-5p, hsa-miR-4524a-3p, hsa-miR-6873-3p, hsa-miR-548ay-5p, hsa-miR-637, hsa-miR-5586-3p, hsa-miR-3136-5p, hsa-miR-3128, hsa-miR-708-5p, hsa-miR-5681b, hsa-miR-3168, hsa-miR-6747-3p, hsa-miR-5197-3p, hsa-miR-6505-3p, hsa-miR-6721-5p, hsa-miR-30c-1-3p, hsa-miR-4436b-3p, hsa-miR-877-5p, hsa-miR-8485, hsa-miR-6834-5p, hsa-miR-371b-5p,
hsa-miR-378h, hsa-miR-7113-3p, hsa-miR-6735-5p, hsa-miR-3924, hsa-miR-548z, hsa-miR-331-3p, hsa-miR-8079, hsa-miR-3944-5p, hsa-miR-362-3p, hsa-miR-873-5p, hsa-miR-149-5p, hsa-miR-888-3p, hsa-miR-6743-5p, hsa-miR-203b-3p, hsa-miR-1268a, hsa-miR-6727-3p, hsa-miR-184, hsa-miR-597-5p, hsa-miR-454-3p, hsa-miR-615-3p, hsa-miR-608, hsa-miR-660-5p, hsa-miR-27a-3p, hsa-miR-7106-5p, hsa-miR-548b-5p,
hsa-miR-132-3p, hsa-miR-6880-5p, hsa-miR-6778-3p, hsa-miR-579-3p, hsa-miR-1249-5p, hsa-miR-582-5p, hsa-miR-302a-3p, hsa-miR-93-3p, hsa-miR-5196-3p, hsa-miR-7153-5p, hsa-miR-6870-5p, hsa-miR-603, hsa-miR-664b-3p, hsa-miR-6772-3p, hsa-miR-3919, hsa-miR-568, hsa-miR-125a-3p, hsa-miR-3689b-3p, hsa-miR-1271-5p, hsa-miR-4796-5p, hsa-miR-3164, hsa-miR-155-5p, hsa-miR-585-3p, hsa-miR-1295b-5p, hsa-miR-4768-5p,
hsa-miR-520h, hsa-miR-516a-3p, hsa-miR-508-3p, hsa-miR-4685-5p, hsa-miR-647, hsa-miR-6821-5p, hsa-miR-4284, hsa-miR-7843-5p, hsa-miR-378a-3p, hsa-miR-6833-3p, hsa-miR-5696, hsa-miR-539-5p, hsa-miR-382-5p, hsa-miR-548ap-5p, hsa-miR-516b-3p, hsa-miR-3118, hsa-miR-4297, hsa-miR-4761-5p, hsa-miR-3175, hsa-miR-581, hsa-miR-6865-3p, hsa-miR-4668-5p, hsa-miR-5692c, hsa-miR-1299, hsa-miR-3934-5p,
hsa-miR-1257, hsa-miR-548t-3p, hsa-miR-764, hsa-miR-6130, hsa-miR-182-5p, hsa-miR-4709-3p, hsa-miR-4295, hsa-miR-942-3p, hsa-miR-6838-3p, hsa-miR-4531, hsa-miR-664a-3p, hsa-miR-5010-5p, hsa-miR-5582-3p, hsa-miR-382-3p, hsa-miR-378a-5p, hsa-miR-6800-5p, hsa-miR-134-5p, hsa-miR-3942-3p, hsa-miR-6722-3p, hsa-miR-190a-3p, hsa-miR-516b-5p, hsa-miR-548aw, hsa-miR-452-3p, hsa-miR-335-3p, hsa-miR-92a-2-5p,
hsa-miR-1343-3p, hsa-miR-208a-5p, hsa-miR-186-5p, hsa-miR-4525, hsa-miR-6751-5p, hsa-miR-483-3p, hsa-miR-4487, hsa-miR-5787, hsa-miR-558, hsa-miR-1285-3p, hsa-miR-4731-5p, hsa-miR-208b-5p, hsa-miR-939-3p, hsa-miR-1909-3p, hsa-miR-211-3p, hsa-miR-219a-2-3p, hsa-miR-92a-3p, hsa-miR-6792-3p, hsa-miR-6732-3p, hsa-miR-6887-3p, hsa-miR-510-5p, hsa-miR-5689, hsa-miR-622, hsa-miR-4725-5p, hsa-miR-3135b,
hsa-miR-663a, hsa-miR-188-5p, hsa-miR-124-3p, hsa-miR-3976, hsa-miR-5008-5p, hsa-miR-6071, hsa-miR-4483, hsa-miR-7159-5p, hsa-miR-17-5p, hsa-miR-3918, hsa-miR-2054, hsa-miR-369-3p, hsa-miR-3680-5p, hsa-miR-4493, hsa-miR-4742-3p, hsa-miR-320a-3p, hsa-miR-4472, hsa-miR-3648, hsa-miR-221-3p, hsa-miR-181a-5p, hsa-miR-3155b, hsa-miR-1-3p, hsa-miR-142-3p, hsa-miR-6756-5p, hsa-miR-548k,
hsa-miR-365b-3p, hsa-miR-30d-5p, hsa-miR-2355-5p, hsa-miR-485-5p, hsa-miR-4701-5p, hsa-miR-586, hsa-miR-625-3p, hsa-miR-6732-5p, hsa-miR-6086, hsa-miR-4524b-5p, hsa-miR-7154-5p, hsa-miR-511-3p, hsa-miR-378e, hsa-miR-346, hsa-miR-6890-3p, hsa-miR-4799-5p, hsa-miR-7151-5p, hsa-miR-30a-3p, hsa-miR-26a-5p, hsa-miR-193b-5p, hsa-miR-486-3p, hsa-miR-148a-5p, hsa-miR-583, hsa-miR-4501, hsa-miR-8061,
hsa-miR-4448, hsa-miR-5093, hsa-miR-145-3p, hsa-miR-5703, hsa-miR-4763-3p, hsa-miR-4499, hsa-miR-548l, hsa-miR-7111-3p, hsa-miR-548a-5p, hsa-miR-4704-3p, hsa-miR-411-3p, hsa-miR-3667-3p, hsa-miR-885-5p, hsa-miR-548ah-5p, hsa-miR-5001-5p, hsa-miR-5196-5p, hsa-miR-30e-5p, hsa-miR-6831-5p, hsa-miR-5589-3p, hsa-miR-484, hsa-miR-3675-3p, hsa-miR-4519, hsa-miR-130b-3p, hsa-miR-4699-3p, hsa-miR-1293,
hsa-miR-888-5p, hsa-miR-4300, hsa-miR-6868-5p, hsa-miR-4471, hsa-miR-3065-5p, hsa-miR-125b-5p, hsa-miR-126-5p, hsa-miR-605-3p, hsa-miR-422a, hsa-miR-1295b-3p, hsa-miR-23a-3p, hsa-miR-4757-5p, hsa-miR-21-5p, hsa-miR-374c-5p, hsa-miR-3184-5p, hsa-miR-3909, hsa-miR-1247-3p, hsa-miR-4691-5p, hsa-miR-6771-3p, hsa-miR-18a-5p, hsa-miR-552-3p, hsa-miR-6884-5p, hsa-miR-6738-5p, hsa-miR-588, hsa-miR-1298-3p,
hsa-miR-181d-5p, hsa-miR-27b-3p, hsa-miR-548d-3p, hsa-miR-3681-3p, hsa-miR-6127, hsa-miR-4312, hsa-miR-1976, hsa-miR-1910-3p, hsa-miR-4283, hsa-miR-6749-3p, hsa-miR-4776-3p, hsa-miR-548f-5p, hsa-miR-100-5p, hsa-miR-4644, hsa-miR-7110-5p, hsa-miR-5591-3p, hsa-miR-6807-3p, hsa-miR-595, hsa-miR-767-3p, hsa-miR-3192-3p, hsa-miR-4745-5p

microRNA set: regulation of mRNA stability (GO:0043488)
